Set: hsa-miR-1260
Species: Homo sapiens
Database: Harmonizome dataset TargetScan Predicted Nonconserved microRNA Targets
Description: microRNA 1260a. microRNAs (miRNAs) are short (20-24 nt) non-coding RNAs that are involved in post-transcriptional regulation of gene expression in multicellular organisms by affecting both the stability and translation of mRNAs. miRNAs are transcribed by RNA polymerase II as part of capped and polyadenylated primary transcripts (pri-miRNAs) that can be either protein-coding or non-coding. The primary transcript is cleaved by the Drosha ribonuclease III enzyme to produce an approximately 70-nt stem-loop precursor miRNA (pre-miRNA), which is further cleaved by the cytoplasmic Dicer ribonuclease to generate the mature miRNA and antisense miRNA star (miRNA*) products. The mature miRNA is incorporated into a RNA-induced silencing complex (RISC), which recognizes target mRNAs through imperfect base pairing with the miRNA and most commonly results in translational inhibition or destabilization of the target mRNA. The RefSeq represents the predicted microRNA stem-loop. [provided by RefSeq, Sep 2009] (NCBI Entrez Gene Database, 100302236)
Link: http://www.targetscan.org/cgi-bin/targetscan/vert_70/targetscan.cgi?mirg=hsa-miR-1260
Set type: microRNA
Association: target gene-microRNA associations predicted using nonconserved miRNA seed sequences
Measurement: association by computational motif search

Genes (580):
DBI, DCLRE1B, WDR17, RGS22, NUB1, ZNF257, C7orf25, C9orf40, BCL2L2-PABPN1, RASSF8, FNIP1, ACKR2, DHX29, GPKOW, TET2, PABPN1, L3MBTL1, ZNF829, HIVEP2, KCNJ2, LOC200726, ZNF350, UGGT1, PARG, C20orf96,
ARPP21, ZNF577, CR1, GOLGA8B, SIM2, FERRY3, CLRN1, HAUS2, CHCT1, NXNL2, CACTIN, GOLGA8A, DISC1, SLC37A4, SRR, FBLN1, PARM1, PIGM, ZNF597, DAXX, LINC02902, UBTD2, CHRNA7, LRRC73, BDH2,
BLZF1, DRC9, DPT, TMEM212, GTF2IRD2B, HIPK2, ZWINT, CTAGE1, ZNF503, KIF21A, ACO1, PAQR7, AUNIP, RTN4RL1, CEP162, MYRIP, AMIGO3, OGFOD3, ZNF384, ACER2, AHRR, RPL28, PHF5A, GTF2IRD2, ILRUN,
SP1, KRT80, ZNF615, GPIHBP1, PDE8A, NDN, DNAAF10, GSG1, ASPRV1, WNT5A, RAB20, DLGAP1, FLT3, CYP1B1, IPO13, FHL2, GDF11, DBNDD2, PRDM13, PLA2G4B, RAD18, FRAS1, JMJD7-PLA2G4B, ULK2, RNLS,
DDHD1, OR2W5, SMOC1, LPIN3, WNK1, UBQLN2, NUDT4, BTBD18, MAP3K5, FEM1A, RAX, POU5F2, PLEKHF2, HSPA12B, MBTD1, ITGAL, GPRASP3, LGMN, FLI1, ARSI, GPR26, MAGEB4, CACNB4, ISOC2, HOXD13,
HEMGN, ANGPTL7, TCF19, NSUN5, POLA2, PALM2AKAP2, MBNL3, FBXO30, ITPRIPL2, MYBPH, KRT73, SPMIP7, FUNDC2, PATE2, UBIAD1, AIFM2, DYRK1A, PRRG1, GOLGA6D, NPY2R, PPP1R13L, IGSF9B, CNKSR1, NSD2, FOXF2,
SH2D1A, GOLGA6A, GOLGA6B, GOLGA6C, RNPEP, WIPF1, ARFIP2, VSIG4, IQGAP2, PTPN18, APMAP, SRSF10, ZFTA, GLP1R, NOTCH3, SYNGR1, NRXN2, GRM6, MID1IP1, TCF7, HDDC3, WDR81, UFM1, SOST, XKR7,
CHTF8, KCNH1, ALS2CL, RILPL1, MAGI1, DLG2, NFKBIB, ADAMTS16, SACK1H, KATNAL1, DSCAM, KCNV1, LIMD2, VASH1, ARSD, ACP2, OXTR, LRRC75A, CCDC170, ZNF544, YIPF6, RALGAPA2, HLCS, OTUD6A, ADAMTSL1,
ADCY1, SLC37A3, APCDD1L, FBXL7, STOML3, FLT1, TRABD2B, NECTIN2, FCMR, EMC1, IL22RA1, RASGRF2, ASIC4, SCUBE3, CCDC40, RNF40, FRMD4A, ZNF814, DDI1, CDC25A, PTPN1, AGO1, ATAD2B, PTGDR, EPO,
RAB6B, RET, ZNF208, BZW1, MIR646HG, EPB41L4A, CCDC88B, JPT2, AUTS2, ZFYVE9, NAALADL2, RASSF2, RNF10, ADARB1, IFNLR1, COG4, LETMD1, TRPV6, C2CD2L, NAGA, MYO1C, AIF1L, NCKAP1L, RALBP1, RNF41,
BLOC1S6, PLA2G3, KCNN4, LFNG, ZNF480, VPS26B, ECHDC3, UAP1L1, NYX, EXOC7, TP53RK, PPM1L, UBTF, KLF2, STPG1, THEM4, SEZ6, CD9, LAPTM4A, ACTR1B, ZNF672, RRM2, ORC4, ANXA6, MAML3,
AJAP1, NUTM2A, UBQLN4, KIF3A, SPR, KCTD7, IGFBP4, RIMS4, SCLY, B3GNT6, ABL1, CDON, HMGXB3, KANK2, BCLAF3, LPAR4, NEDD1, NSF, SPEG, MFHAS1, BCL6B, PSAP, TRIM62, SNIP1, ZNF248,
CAPN10, HDX, TMEM132B, DZIP1L, HNF4G, RPL10, RSU1, LYRM2, ZNF697, CCNA2, CDH23, NUTM2F, ZNF646, ZNF569, TMEM167B, ERMP1, TUBAL3, MPPED1, ABCD4, RPS6KL1, CELSR1, EHD4, ORMDL2, GPR68, CHIT1,
TMEM215, AKT2, POFUT1, ZNF563, EML2, SLC22A23, CDCP1, MTMR10, CYB5B, ASRGL1, NUTM2G, CHRM1, SULT1C2, LRRTM2, ADHFE1, AARS2, MPEG1, ZBTB20, ADAMTS1, TMEM179, MAL, RHOBTB3, BRK1, SPRY2, KDM3B,
TMEM174, ZNF197, LHFPL6, IER3, RIPOR3, CELF5, MYD88, TOMM34, HPDL, SLC16A2, MSS51, PEX11A, RAMP3, SGCD, CNPY1, CNPY4, CERS4, TRAF4, NR5A1, XPO7, SCNN1A, MAP3K20, LRIG1, ACTR1A, LOC286238,
RCC2, SNTN, TMX3, CDH15, TRIB1, LRRC20, PRR29, XRCC5, EPB41L1, PPP1R2, ZNF286B, SLC35F6, RAB27A, PDCD1, TBX4, LMX1B, RAB17, NSG1, CPA6, XPR1, SLC11A2, PLCG1, MED22, MYCL, NR2E1,
TECRL, ARHGEF7, NIPSNAP1, ACKR5, LPAR5, HDAC8, MRPL19, TCP10L2, CISD3, HECTD1, BCL2L11, MAFF, MTSS2, IL24, FBXO44, HEXIM2, C14orf93, ZNF594, NCAPG2, LINC02898, HOXD1, BDH1, SKAP2, CMTM6, ULBP1,
WHR1, POMK, KLHL5, NOL4L, SPAG17, CPED1, TFAP2E, NGB, FAM120C, SPRN, ZNF365, FAM222B, MRPL11, TMEM44, FAM133A, LINC02693, SYNPO2, ZNF229, TMLHE, CIMAP2, TSPAN9, CCDC137, DNAJC3, SLC28A3, ANKRD34A,
ZNF333, CYS1, DIXDC1, N4BP3, POGK, CPEB4, RNF122, TNS3, CEP68, CHMP4B, MTNR1B, MMAB, ARHGAP24, ADGRG5, PABIR2, NSUN2, SECISBP2L, ZNF575, ATF6B, TCEAL9, SAMD12, MAPKAPK3, CBLN3, CYP4X1, ESYT1,
CTSO, UBA52, SORL1, CD86, SIRT5, STK35, CHRNE, GOLGA1, EXOC5, ZNF562, BCKDK, SUCO, LIMK2, ZPLD1, TFDP2, TTC8, SPEN, TMEM108, TAF1, SPATA31F1, ZKSCAN7, CFAP161, PDCD4, FOSB, RPS6KA2,
CLEC2D, TAP2, RPL17-C18orf32, AMER1, VIPAS39, KALRN, DDB1, IL11, C18orf32, R3HDML, FAM169BP, PTGER3, APOBEC3C, LONRF2, CFAP126, IBTK, STX2, LIN7C, MARCHF1, LDLRAD2, GPBP1L1, BRAP, PRMT2, SOX8, HDAC11,
CBLN4, GPR55, TBC1D12, RPL15, PABPC4L, CST8, TRIM25, PDCD2, DMTN, ATP13A3, NDRG1, MECP2, SSR3, TAPT1, PGF, GRK3, SULF1, TNFRSF11A, CNPPD1, GFAP, GDA, SLC33A1, PTPRK, EFCAB13, DTNB,
LRP8, PRRG2, GAGE1, ABHD13, PHYKPL, XKRY, MIF4GD, NCR1, GABBR2, MSRA, DCAF16, PDE1A, IPPK, XKRYP7, C3orf52, KCNJ11, RAB9A, GALNT2, ABL2, CCDC47, TRAFD1, L3MBTL4, M1AP, NAB1, LEPR,
SLC9B2, USB1, TNFSF14, SCUBE2, TNFRSF21
